Highly expressed in Colonic epithelial
Homo sapiens, miEAA, Cellular miRNAome Highly expressed mature

microRNAs (9):
- hsa-let-7f-5p
- hsa-miR-10a-5p
- hsa-miR-10b-5p
- hsa-miR-148a-3p
- hsa-miR-192-5p
- hsa-miR-21-5p
- hsa-miR-22-3p
- hsa-miR-26a-5p
- hsa-miR-375-3p
